Proximal spinal muscular atrophy type 2
Homo sapiens, Orphanet rare diseases and associated genes

A rare genetic motor neuron disorder characterized by degeneration of alpha motor neurons in the spinal cord and lower brainstem manifesting between 6 and 18 months of age with progressive, predominantly proximal muscle weakness. Classically, before the introduction of disease-modifying therapies, patients with proximal spinal muscular atrophy (SMA) type 2 learned to sit, but never achieved independent ambulation.

Identifier: ORPHA:83418
Parent terms: is a Proximal spinal muscular atrophy

Associated genes (3):
- NAIP (NLR family apoptosis inhibitory protein): modifying germline mutation, PMID:11912351
- SMN2 (survival of motor neuron 2, centromeric): modifying germline mutation, PMID:20301526
- SMN1 (survival of motor neuron 1, telomeric): disease-causing germline mutation(s), PMID:20301526
